# ZFP57 (ZFP57 zinc finger protein)

Organism: Homo sapiens
Source: ChEA3 tissue library, upper GI
Content: genes co-expressed with the factor in samples of this tissue

Co-expressed genes (300):
TNIP1, TM4SF1, KRT80, TNFAIP2, ICAM1, SERPINE1, CAP1, ACTBL2, NFKB2, LAMC2, HLA-B, SERPINB7, C11orf91, SEMA7A, KRT8, TRIM16, TMBIM1, PDCD1LG2, KPNA7, TNFRSF10B, GPRC5A, KRT87P, KRT7, ITGA2, HLA-A,
OR2I1, LRRC8A, TUFT1, PLAU, B2M, FLII, PVR, ANXA3, ZMYND15, SEC14L2, WFDC10B, MYEOV, FLNB, MKNK2, NPPB, IGKV1OR-2, RP11-95M15.2, TXNRD1, PSAP, FAHD2P1, CTB-88F18.3, CDKN1A, MROH3P, ACTG1, FSTL3,
WDR1, LIF, C3orf36, ITGB5, VDAC1, KRT18, INAVA, IL17C, CDCP1, MGLL, OSMR, WWC1, IL22RA1, ITGA3, MYH9, ABTB2, ST14, SLC2A6, SQOR, SQSTM1, RP11-201K10.3, CTSB, OR2W3, SERPINB2, HLA-C,
HCN4, NCEH1, PIP4K2C, XXBAC-BPG116M5.17, CHRM4, MAPKAPK2, NQO1, MBOAT4, REN, CLDN1, PDGFB, HTATIP2, PLAUR, VCP, NPY4R2, TAAR1, MMP3, ALDH1A3, CTTN, MYO5B, TRIM40, CNN2, GAST, GSTM3P1, ANXA2,
UBC, RP11-152C15.1, SDC4, MUC1, SPINT1, MYL12A, C1orf116, KRTAP2-3, TMED9, PMEPA1, AC004231.7, SRXN1, RND1, F11R, TMEM256P2, JOSD1, CASR, CCND1, TGFA, CD24P4, CDH1, PSMD2, RPN1, VASP, MFSD2A,
ITGB6, CTSZ, CTNNA1, TINAGL1, LL0XNC01-240C2.1, PEA15, CTBP2P4, GKN1, ERGIC1, RP11-516A11.1, CSF2, PIEZO1, OXCT2P1, SEMG1, GPAT4, TNFAIP1, SERINC2, GPRC5D, TAGLN2, APP, HKDC1, SMAD3, PTPRF, KRTAP5-5, BNIP3P11,
TMC6, CNN2P1, APOBEC1, ARHGDIA, RP4-730K3.3, SUCNR1, VAMP3, IRF6, ARPC1A, P4HB, CDKN2B, HLA-U, COTL1, TNFRSF21, TNFAIP3, SLC20A2, ADAM9, YWHAQP6, LBH, RP11-402P6.12, PEDS1, ESX1, FDFT1, CHMP4B, SEC61A1,
BIRC7, SDCBP2, UBD, CXCL5, COXFA4L3, RP1-102G20.4, SH3BP4, TPM4, PCDH1, IFI27, LDLR, NOMO1, AKR1C3, PITRM1, FN1, ACTN4, SLC35C1, IL1A, CORO1C, SLC44A4, IGHVIII-76-1, ELOVL1, DLST, RP11-725G5.3, CTD-2010I16.1,
LRP10, B4GALT1, RETSAT, RFPL4A, IL32, NFE2L3, PPIAP19, CHP1, HMGB2P1, KRT18P14, ISY1-RAB43, VTCN1, SLC16A3, SLC35D3, CTBP2P1, ILRUN, EFHD2, PLEKHB2, KRT85, KRT81, GPR39, ASIC5, NT5C2, MYD88, RASSF4,
DAG1, ASCC2, TAP1, TAFA3, CXCL1, TUBA4A, MISP, AP2B1, FBLIM1, MED15, TDO2, TGIF2P1, SLC7A7, MYOF, MUL1, GPR142, TMBIM6, DUSP3, TRIM47, MAP4K4, HSPB8, JPT2, MYL12B, KRT34, HCG4P5,
AKT1, PSEN2, CAPZB, LAMB3, IFNGR1, CARD11, IL37, SLCO2A1, LRRC59, PFKP, EHD4, RP11-500M8.7, PSMD3, CCNE1, AEN, MSN, SLC47A1P1, ARB2BP, EZR, NTN4, RP11-815I22.1, TPD52L2, UBE2H, ECE1, SLC66A1LP,
PTAFR, GBA1, MAP7D1, PTTG1IP, GPX2, RIPK3, RP11-108K14.8, RP11-326A19.5, RP11-10L12.1, ANGPTL4, SCGB2B3P, IRAK2, MMP14, DIAPH1, TPM3, CHAC1, ITGB1, RHOF, RP11-432M8.8, FEV, AC009237.17, AC009238.7, ZNFX1, TBC1D2, SRPRA
